PBX1 (Homo sapiens): relations recorded in curated interaction databases

PBX1 interacts with AURKB (BIND) [PMID 12520008]; BRMS1L (IntAct/BioGRID) [PMID 32296183]; C5orf24 (IntAct/BioGRID) [PMID 28514442, 33961781]; CCDC120 (IntAct/BioGRID) [PMID 28514442, 33961781]; CDCA7L (IntAct/BioGRID) [PMID 32296183]; CIC (BioGRID) [PMID 29844126]; CLIC3 (BIND) [PMID 12520008]; CREBBP (BioGRID) [PMID 11585930]; DNAAF8 (IntAct/BioGRID) [PMID 28514442, 33961781]; EFHC1 (IntAct/BioGRID) [PMID 32296183]; ELAVL1 (BioGRID) [PMID 19322201]; ESR1 (BioGRID) [PMID 28336670]; ESR2 (BioGRID) [PMID 29509190]; EZH2 (BioGRID) [PMID 30779601]; FAM222A (IntAct/BioGRID) [PMID 28514442, 33961781]; FAM90A1 (IntAct/BioGRID) [PMID 32296183]; FOXA1 (IntAct/BioGRID) [PMID 25609649]; FOXC1 (IntAct/BioGRID) [PMID 15684392, 25609649]; FOXE1 (IntAct/BioGRID) [PMID 25609649]; FOXQ1 (IntAct/BioGRID) [PMID 25609649]; GATA4 (BioGRID) [PMID 35182466]; GRHL1 (IntAct) [PMID 35013237]; HDAC1 (BioGRID) [PMID 11046157, 35271311]; HDAC3 (BioGRID) [PMID 11046157]; HMGA1 (HPRD) [PMID 11834421].
PBX1 interacts with HNRNPL (BioGRID) [PMID 28611215]; HOXA10 (BIND/BioGRID/HPRD) [PMID 12145285, 12520008, 14512427]; HOXA5 (HPRD) [PMID 8657138]; HOXA9 (BIND/BioGRID/HPRD) [PMID 10082572, 12520008]; HOXB1 (BIND/IntAct/BioGRID/HPRD) [PMID 9482740, 10052460, 12520008]; HOXB5 (IntAct/BioGRID) [PMID 32296183]; HOXB7 (BioGRID) [PMID 7729685]; HOXB8 (BioGRID/HPRD) [PMID 11571641]; HOXC5 (IntAct/BioGRID) [PMID 32296183]; HOXC8 (IntAct/BioGRID) [PMID 16637071, 32296183]; HOXD10 (HPRD) [PMID 10523646]; HOXD4 (BioGRID/HPRD) [PMID 10523646]; HOXD9 (BioGRID) [PMID 10523646]; KAT2A (BioGRID) [PMID 23044487]; LMX1B (IntAct/BioGRID) [PMID 26186194, 28514442, 33961781]; MAB21L1 (IntAct/BioGRID) [PMID 26186194, 28514442, 33961781]; MAB21L2 (IntAct/BioGRID) [PMID 26186194, 28514442, 33961781]; MAGEA1 (IntAct/BioGRID) [PMID 26186194, 28514442, 33961781]; MAP3K20 (BioGRID) [PMID 33961781]; MDM2 (BioGRID) [PMID 23044487]; MEIS1 (BIND/IntAct/BioGRID/HPRD) [PMID 10082572, 10373562, 10471746, 10523646, 12520008, 20211142 and 2 more]; MEIS2 (IntAct/BioGRID/HPRD) [PMID 11279116, 11834421, 20211142, 20553494, 26186194, 28514442 and 2 more]; MN1 (BioGRID) [PMID 31839203]; MYH10 (BioGRID/HPRD) [PMID 12724421]; MYOD1 (BioGRID/HPRD) [PMID 10471746, 20195544].
PBX1 interacts with MYOG (HPRD) [PMID 10471746]; NEDD4L (BioGRID) [PMID 19664597]; NR3C1 (BioGRID) [PMID 12487626]; PAX6 (BIND/HPRD) [PMID 11069920]; PBX2 (IntAct/HPRD) [PMID 9482739]; PCDH8 (BIND) [PMID 12520008]; PCNA (BIND) [PMID 12520008]; PDX1 (BIND/BioGRID/HPRD) [PMID 11279116, 11834421, 12520008]; PIN1 (IntAct/BioGRID) [PMID 32296183]; PKNOX1 (BIND/IntAct/BioGRID/HPRD) [PMID 9482740, 10471746, 10654609, 12520008, 19559479, 20211142 and 6 more]; PKNOX2 (BIND/IntAct/BioGRID) [PMID 11972344, 20211142, 33961781]; POU2F1 (BIND/BioGRID) [PMID 12520008, 15138251]; RBPJ (IntAct/BioGRID) [PMID 25609649]; SHOX (BioGRID) [PMID 33961781]; SIN3B (BioGRID) [PMID 11046157]; SMARCA4 (BioGRID) [PMID 15870273]; SMARCD3 (BioGRID/HPRD) [PMID 14701856]; SP7 (IntAct/BioGRID) [PMID 35140242]; SRPRB (BioGRID) [PMID 33961781]; TBX5 (BioGRID) [PMID 35182466]; TCF3 (HPRD) [PMID 10471746]; TLX1 (IntAct) [PMID 19559479]; TMOD3 (BioGRID) [PMID 33961781]; TRAF1 (BioGRID) [PMID 25996949]; TSHZ2 (BioGRID) [PMID 33961781].
PBX1 interacts with UCHL3 (BioGRID) [PMID 22939629]; USP9X (BioGRID) [PMID 30718275]; VWA5A (IntAct/BioGRID) [PMID 28514442, 33961781].